mitotic nuclear membrane reassembly
Mus musculus, Gene Ontology annotations

The mitotic cell cycle process involving ESCRTIII that results in reformation of the nuclear envelope after mitotic nuclear division. In organisms undergoing closed mitosis this involves resealing or 'repair' of the nuclear envelope in the nuclear bridge.

Identifier: GO:0007084
Parent terms: is a nuclear membrane reassembly; is a mitotic nuclear membrane organization
Aspect: biological process
Evidence codes: IBA biological aspect of ancestor; IEA electronic annotation; ISO sequence orthology; ISS sequence or structural similarity

Genes annotated directly (1):
- Ankle2 (ankyrin repeat and LEM domain containing 2): involved in, ISS; IBA; ISO

Genes annotated directly: involved in, ISS; IEA; ISO (4):
Reep3, Reep4, Banf1, Brox
